# severe early-onset axonal neuropathy due to MFN2 deficiency

Organism: Homo sapiens
Source: GenCC gene-disease validity submissions

Genes (1):
- MFN2 (mitofusin 2): supportive (autosomal recessive, Orphanet)

Identifier: MONDO:0019549
